HDAC5
Homo sapiens, miEAA, miRTarBase mature

microRNAs (38):
hsa-let-7a-5p, hsa-miR-1184, hsa-miR-1205, hsa-miR-1224-5p, hsa-miR-1252-5p, hsa-miR-125a-5p, hsa-miR-1343-5p, hsa-miR-17-3p, hsa-miR-2467-3p, hsa-miR-26b-5p, hsa-miR-3150a-3p, hsa-miR-3154, hsa-miR-3158-5p, hsa-miR-3175, hsa-miR-3179, hsa-miR-3678-3p, hsa-miR-4476, hsa-miR-4527, hsa-miR-4533, hsa-miR-4536-5p, hsa-miR-4667-5p, hsa-miR-4700-5p, hsa-miR-4710, hsa-miR-4751, hsa-miR-4756-3p,
hsa-miR-5004-5p, hsa-miR-6503-5p, hsa-miR-675-5p, hsa-miR-6763-5p, hsa-miR-6783-5p, hsa-miR-6825-5p, hsa-miR-6876-5p, hsa-miR-7106-5p, hsa-miR-765, hsa-miR-766-5p, hsa-miR-7855-5p, hsa-miR-8089, hsa-miR-939-5p
